Organism: Rattus norvegicus
Source: miEAA, MNDR mature

microRNAs (5):
- rno-let-7b-5p
- rno-miR-199a-3p
- rno-miR-369-3p
- rno-miR-7b
- rno-miR-92b-3p

microRNA set: Relapsing-remitting multiple sclerosis
